# Gait, Rigid

Organism: Homo sapiens
Source: DisGeNET, curated associations
Class: Finding

Associated genes (4):
- L1CAM (L1 cell adhesion molecule): score 0.30; CTD; 1 papers
- SOD1 (superoxide dismutase 1): score 0.30; CTD; 1 papers
- MSL3 (MSL complex subunit 3): score 0.30; CTD; 1 papers
- TTC19 (tetratricopeptide repeat domain 19): score 0.30; CTD; 1 papers

UMLS: C0234996
